MP_IMPAIRED_AVOIDANCE_LEARNING_BEHAVIOR
Mus musculus, MSigDB 2026.2.Mm, Mammalian Phenotype Ontology

impaired ability to associate a previously neutral stimulus with an unpleasant or punishing stimuli so that the animal learns to avoid the previously neutral stimulus

Exact source: MP:0012312

Members (43):
Sorcs3 Camkmt Thop1 Disc1 Nr4a2 Rnf180 Vrk3 Plppr5 Esr1 Fmr1 Il33 Wwc1 Kalrn Grin1 Adra1b Nfix Atp1a3 Tacr3 App Gm2a Cacng8 Ptchd1 Gripap1 Gabra1 Bace1
Gpr88 Nps Atp6v1b2 Chrnb2 Phf8 Bex3 Ntm Arsg Gabbr2 Ryr3 Otc Nr2f1 Arx Sp4 Htr2c Slc2a1 Gabbr1 Tnc
